Gene set: THOC7
Species: Homo sapiens
Database: Harmonizome dataset Pathway Commons Protein-Protein Interactions
Description: THO complex 7.  (NCBI Entrez Gene Database, 80145)
Link: http://www.ncbi.nlm.nih.gov/gene/80145
Set type: interacting protein
Association: protein-protein associations from low-throughput or high-throughput protein-protein interaction data
Measurement: association by data aggregation

Genes (29):
- ALYREF (Aly/REF export factor)
- CHD3 (chromodomain helicase DNA binding protein 3)
- CKAP4 (cytoskeleton associated protein 4)
- DDX39B (DExD-box helicase 39B)
- GOT2 (glutamic-oxaloacetic transaminase 2)
- MED18 (mediator complex subunit 18)
- MED22 (mediator complex subunit 22)
- MED8 (mediator complex subunit 8)
- NIF3L1 (NGG1 interacting factor 3 like 1)
- PPIP5K2 (diphosphoinositol pentakisphosphate kinase 2)
- RPA1 (replication protein A1)
- RPA2 (replication protein A2)
- RPA3 (replication protein A3)
- S100A13 (S100 calcium binding protein A13)
- THOC1 (THO complex subunit 1)
- THOC2 (THO complex subunit 2)
- THOC3 (THO complex subunit 3)
- THOC5 (THO complex subunit 5)
- THOC6 (THO complex subunit 6)
- TRMT112 (tRNA methyltransferase activator subunit 11-2)
- TSG101 (tumor susceptibility 101)
- UBC (ubiquitin C)
- UBE3C (ubiquitin protein ligase E3C)
- USP13 (ubiquitin specific peptidase 13)
- VIM (vimentin)
- WDR36 (WD repeat domain 36)
- ZC3H15 (zinc finger CCCH-type containing 15)
- ZCRB1 (zinc finger CCHC-type and RNA binding motif containing 1)
- ZNF606 (zinc finger protein 606)
